Organism: Homo sapiens
Source: Harmonizome dataset GeneRIF Biological Term Annotations
Set type: biological term
Association: gene-biological term associations from literature-supported statements describing functions of genes
Measurement: association by literature curation

Genes (25):
BMP4, CBX3, CCND1, CDK4, CDKN1B, CDKN2A, CDKN2D, DIXDC1, HRAS, IL12A, IL12B, IL17A, IL17RA, IL1B, IL23A, IL23R, JUN, MAPK8, NCOA1, NFKB1, NR2C2AP, PTGES3, RB1, RELA, TNF

Gene set: p19
